C1R
Homo sapiens, miEAA, miRTarBase mature

microRNAs (8):
hsa-miR-518c-5p hsa-miR-6824-3p hsa-miR-6817-3p hsa-miR-6764-3p hsa-miR-330-5p hsa-miR-3191-5p hsa-miR-326 hsa-miR-3692-3p
